carbohydrate transport
Homo sapiens, Harmonizome dataset GO Biological Process Annotations 2015

The directed movement of carbohydrate into, out of or within a cell, or between cells, by means of some agent such as a transporter or pore. Carbohydrates are any of a group of organic compounds based of the general formula Cx(H2O)y. (Gene Ontology, GO_0008643)

Link: http://amigo.geneontology.org/amigo/term/GO:0008643
Set type: biological process

Genes (111):
EDNRA, AQP7, SLC2A5, SLC23A2, FABP5, SLC2A9, NUP188, HK2, PPBP, PPARD, HK3, NUP98, NUP42, SORBS1, SLC2A2, AAAS, PRKAG3, G6PC1, INS, G6PC2, AQP11, AKT1, AQP6, SLC2A6, KLF15,
AQP9, AQP4, SLC35D2, SLC2A11, SORT1, SLC35A3, SLC5A4, SLC35B1, NUP107, RAB4B, SLC35A1, NUP85, SLC2A4, BRAF, SLC35C1, NUP155, POM121, YES1, SLC5A11, RAE1, SLC37A4, NUP54, NUP37, SEH1L, SLC35A4,
NUP133, SLC2A7, G6PC3, GCKR, AQP10, RFT1, SLC5A1, SLC26A6, EDN1, SLC37A1, HK1, AQP2, SLC2A10, NUP160, AKT2, NUP214, M6PR, SLC35A2, SESN2, TSC1, GH1, NUP210, TSC2, STXBP4, GCK,
SLC2A1, SLC35A5, TPR, SLC5A2, NUP153, SLC35B4, SLC2A8, RANBP2, SLC37A3, HNF1A, SLC60A2, NUP88, NUP50, SLC50A1, PLA2G1B, SLC2A14, NUP35, NUP58, SLC35D1, AQP8, SLC35D3, NUP205, SLC23A1, AQP3, SLC2A12,
SLC37A2, AQP5, SLC2A3, NUP62, AQP1, STXBP3, MIP, NUP43, NUP93, PEA15, DRD1
